adenylate cyclase-inhibiting G protein-coupled glutamate receptor signaling pathway
Bos taurus, Gene Ontology annotations

An adenylate cyclase-inhibiting G protein-coupled receptor signaling pathway initiated by glutamate binding to its receptor, and ending with the regulation of a downstream cellular process.

Identifier: GO:0007196
Synonyms: adenylate cyclase-inhibiting G-protein coupled glutamate receptor signaling pathway; inhibition of adenylate cyclase activity by metabotropic glutamate receptor signaling pathway; inhibition of adenylate cyclase activity by metabotropic glutamate receptor signalling pathway; metabotropic glutamate receptor, adenylate cyclase inhibiting pathway; metabotropic glutamate receptor, adenylyl cyclase inhibiting pathway
Parent terms: is a adenylate cyclase-inhibiting G protein-coupled receptor signaling pathway; is a G protein-coupled glutamate receptor signaling pathway
Aspect: biological process
Evidence codes: IEA electronic annotation

Genes annotated directly: involved in, IEA (7):
GRIK3, GRM2, GRM4, GRM5, GRM6, GRM7, GRM8
